thrombosis
Xenopus tropicalis, Alliance of Genome Resources disease annotations

A vascular disease caused by the formation of a blood clot inside a blood vessel, obstructing the flow of blood through the circulatory system.

Identifier: DOID:0060903
Synonyms: Blood Clot; Blood Clots; Thromboses; Thrombus
Parent terms: is a vascular disease; is a Embolism and Thrombosis
Child terms with annotated genes: heparin cofactor II deficiency (1); coronary thrombosis (1); Venous Thrombosis (30); Intracranial Embolism and Thrombosis (5)
Evidence codes: IEA electronic annotation

Associated genes (69):
- serpinf1 (serpin peptidase inhibitor, clade F (alpha-2 antiplasmin, pigment epithelium derived factor), member 1): implicated via orthology, IEA based on SERPINF1 (Hsa)
- LOC116406860 (Fc receptor-like protein 3): implicated via orthology, IEA based on FCGR2A (Hsa)
- apoh (apolipoprotein H): implicated via orthology, IEA based on Apoh (Rno)
- tbxa2r (thromboxane A2 receptor): implicated via orthology, IEA based on Tbxa2r (Rno)
- f7 (coagulation factor 7 (serum prothrombin conversion accelerator)): implicated via orthology, IEA based on F7 (Hsa), F7 (Rno)
- vtn (vitronectin): implicated via orthology, IEA based on VTN (Hsa)
- comt (catechol-O-methyltransferase): implicated via orthology, IEA based on COMT (Hsa)
- mthfr (methylenetetrahydrofolate reductase (NAD(P)H)): implicated via orthology, IEA based on MTHFR (Hsa)
- pik3cb (phosphatidylinositol-4,5-bisphosphate 3-kinase catalytic subunit beta): implicated via orthology, IEA based on Pik3cb (Rno)
- xilr1 (Ig-like receptor 1): marker via orthology, IEA based on GP6 (Hsa) | implicated via orthology, IEA based on Gp6 (Rno)
- LOC100489735 (matrix metalloproteinase-18): marker via orthology, IEA based on Mmp3 (Rno) | implicated via orthology, IEA based on MMP3 (Hsa)
- fetubl.4 (fetuin B like gene 4): implicated via orthology, IEA based on HRG (Hsa)
- nos3 (nitric oxide synthase 3): implicated via orthology, IEA based on NOS3 (Hsa)
- f12 (coagulation factor 12 (Hageman factor)): implicated via orthology, IEA based on F12 (Hsa)
- serpinc1 (serpin peptidase inhibitor, clade C (antithrombin), member 1): implicated via orthology, IEA based on SERPINC1 (Hsa), Serpinc1 (Rno)
- pecam1 (platelet and endothelial cell adhesion molecule 1): implicated via orthology, IEA based on PECAM1 (Hsa)
- xdh (xanthine dehydrogenase): implicated via orthology, IEA based on Xdh (Rno)
- LOC100494460 (Fc receptor-like protein 2): implicated via orthology, IEA based on FCGR2A (Hsa)
- LOC105946938 (interleukin-1 beta-like): marker via orthology, IEA based on Il1b (Rno)
- il18 (interleukin 18 gene 1): marker via orthology, IEA based on Il18 (Rno)
- il10 (interleukin 10): implicated via orthology, IEA based on IL10 (Hsa)
- fcrla (high affinity immunoglobulin gamma Fc receptor I): implicated via orthology, IEA based on FCGR2A (Hsa)
- f13a1 (coagulation factor XIII, A1 polypeptide): implicated via orthology, IEA based on F13A1 (Hsa)
- tbxas1 (thromboxane A synthase 1): implicated via orthology, IEA based on Tbxas1 (Rno)
- LOC116407803 (integrin alpha-M-like): marker via orthology, IEA based on ITGAM (Hsa)
- mmp1 (matrix metallopeptidase 1): implicated via orthology, IEA based on MMP1 (Hsa)
- gsn (gelsolin): implicated via orthology, IEA based on GSN (Hsa)
- f3 (coagulation factor III (thromboplastin, tissue factor)): marker via orthology, IEA based on F3 (Hsa), F3 (Rno)
- plat (plasminogen activator, tissue): implicated via orthology, IEA based on PLAT (Hsa)
- klkb1 (kallikrein B1): implicated via orthology, IEA based on F11 (Hsa)
- cd40lg (CD40 ligand (TNF superfamily, member 5, hyper-IgM syndrome)): marker via orthology, IEA based on CD40LG (Hsa) | implicated via orthology, IEA based on Cd40lg (Rno)
- fcrlb (Fc receptor like B): implicated via orthology, IEA based on FCGR2A (Hsa)
- XB5960289 (provisional ortholog of Fc receptor like 4): implicated via orthology, IEA based on FCGR2A (Hsa)
- f8 (coagulation factor 8): implicated via orthology, IEA based on F8 (Hsa)
- LOC100491547 (matrix metalloproteinase-18): marker via orthology, IEA based on Mmp3 (Rno)
- LOC100135405 (uncharacterized LOC100135405): implicated via orthology, IEA based on COMT (Hsa)
- pros1 (protein S): implicated via orthology, IEA based on PROS1 (Hsa)
- LOC100496716 (interleukin-18): marker via orthology, IEA based on Il18 (Rno)
- fga (fibrinogen alpha chain): implicated via orthology, IEA based on FGA (Hsa) | marker via orthology, IEA based on Fga (Rno)
- LOC116406858 (high affinity immunoglobulin gamma Fc receptor I-like): implicated via orthology, IEA based on FCGR2A (Hsa)
- LOC100491214 (matrix metalloproteinase-18): implicated via orthology, IEA based on MMP3 (Hsa) | marker via orthology, IEA based on Mmp3 (Rno)
- ace2 (angiotensin converting enzyme 2): implicated via orthology, IEA based on Ace2 (Rno)
- itga2 (integrin subunit alpha 2): implicated via orthology, IEA based on ITGA2 (Hsa)
- itgad (integrin subunit alpha D): marker via orthology, IEA based on ITGAM (Hsa)
- hif1a (hypoxia inducible factor 1 subunit alpha): marker via orthology, IEA based on Hif1a (Rno)
- fgb (fibrinogen beta chain): implicated via orthology, IEA based on FGB (Hsa)
- comt.2 (catechol-O-methyltransferase gene 2): implicated via orthology, IEA based on COMT (Hsa)
- jak2 (Janus kinase 2 (a protein tyrosine kinase)): implicated via orthology, IEA based on JAK2 (Hsa), Jak2 (Rno)
- LOC101735096 (integrin alpha-D): marker via orthology, IEA based on ITGAM (Hsa)
- mmp2 (matrix metallopeptidase 2): implicated via orthology, IEA based on Mmp2 (Rno)
- il6 (interleukin 6): marker via orthology, IEA based on Il6 (Rno)
- mbl2 (mannose binding lectin 2): implicated via orthology, IEA based on MBL2 (Hsa)
- LOC100494132 (Fc receptor-like protein 6): implicated via orthology, IEA based on FCGR2A (Hsa)
- f5 (coagulation factor V (proaccelerin, labile factor)): implicated via orthology, IEA based on F5 (Hsa)
- serpine1 (serpin peptidase inhibitor, clade E (nexin, plasminogen activator inhibitor type 1), member 1): marker via orthology, IEA based on SERPINE1 (Hsa), Serpine1 (Rno) | implicated via orthology, IEA based on SERPINE1 (Hsa)
- fcgr1 (Fc receptor, IgG, high affinity I): implicated via orthology, IEA based on FCGR2A (Hsa)
- vcam1 (vascular cell adhesion molecule 1): marker via orthology, IEA based on Vcam1 (Rno)
- p2ry12 (purinergic receptor P2Y, G-protein coupled, 12): implicated via orthology, IEA based on P2ry12 (Rno)
- f2 (coagulation factor II, thrombin): implicated via orthology, IEA based on F2 (Hsa), F2 (Rno) | marker via orthology, IEA based on F2 (Rno)
- LOC100496190 (fetuin-B): implicated via orthology, IEA based on HRG (Hsa)
- il1b (interleukin 1 beta): marker via orthology, IEA based on Il1b (Rno)
- fn1 (fibronectin 1): implicated via orthology, IEA based on Fn1 (Rno)
- vwf (von Willebrand factor): implicated via orthology, IEA based on Vwf (Rno)
- adamts13 (ADAM metallopeptidase with thrombospondin type 1 motif 13): implicated via orthology, IEA based on Adamts13 (Rno)
- mmp9.2 (matrix metallopeptidase 9 gene 2): marker via orthology, IEA based on Mmp9 (Rno) | implicated via orthology, IEA based on MMP9 (Hsa)
- c5ar1 (complement C5a receptor 1): implicated via orthology, IEA based on C5ar1 (Rno)
- itgb3 (integrin subunit beta 3): implicated via orthology, IEA based on ITGB3 (Hsa)
- proc (protein C, inactivator of coagulation factors Va and VIIIa): implicated via orthology, IEA based on PROC (Hsa)
- LOC105948230 (alpha-1-antitrypsin): marker via orthology, IEA based on SERPINA5 (Hsa)

Further genes annotated to more specific terms (23):
apcs.2, apcs.3, apoa1, aqp1, aqp4, crp.1, crp.2, fgf2, gpx3, igf1r, kcnj10, kl, LOC100487834, LOC100497748, mhc1-uaa, mhc1-uca, nrp1, pon2, serpind1, thbd, vegfa, vegfb, XB5857568
